# GW787226A

Organism: Homo sapiens
Source: Probes & Drugs

Targets (15):
- AURKB (aurora kinase B): inhibitor; biochemical pActivity 6.03
- CYP2C19 (cytochrome P450 family 2 subfamily C member 19): biochemical pActivity 5.85
- CYP2C9 (cytochrome P450 family 2 subfamily C member 9): biochemical pActivity 6.3
- CYP2D6 (cytochrome P450 family 2 subfamily D member 6 (gene/pseudogene)): biochemical pActivity 4.18
- CYP3A4 (cytochrome P450 family 3 subfamily A member 4): biochemical pActivity 4.12
- DDR1 (discoidin domain receptor tyrosine kinase 1): inhibitor; biochemical pActivity 6.11
- FLT4 (fms related receptor tyrosine kinase 4): inhibitor; biochemical pActivity 7.45
- GALK1 (galactokinase 1): inhibitor; biochemical pActivity 5.78
- KDR (kinase insert domain receptor): biochemical pActivity 8.59
- LIMK1 (LIM domain kinase 1): inhibitor; biochemical pActivity 6.03
- MAP4K5 (mitogen-activated protein kinase kinase kinase kinase 5): inhibitor; biochemical pActivity 5.67
- NLK (nemo like kinase): inhibitor; biochemical pActivity 5.67
- PIK3CD (phosphatidylinositol-4,5-bisphosphate 3-kinase catalytic subunit delta): inhibitor; biochemical pActivity 6.76
- RET (ret proto-oncogene): inhibitor; biochemical pActivity 6.21
- RIPK2 (receptor interacting serine/threonine kinase 2): inhibitor; biochemical pActivity 6.68
